Organism: Xenopus tropicalis
Source: Gene Ontology annotations
Aspect: biological process
Evidence codes: IBA biological aspect of ancestor

Genes annotated directly (1):
- slc7a10 (solute carrier family 7 (neutral amino acid transporter light chain, asc system), member 10): involved in, IBA

GO term: D-serine transmembrane transport
The process in which of D-serine, the D-enantiomer of 2-amino-3-hydroxypropanoic acid is transported across a lipid bilayer, from one side of a membrane to the other, by means of some agent such as a transporter or pore.
Identifier: GO:0042942
Parent terms: is a amino acid transmembrane transport; is a serine transport; is a D-amino acid transport; is a carboxylic acid transmembrane transport
